GO term: meiotic joint molecule formation
Species: Arabidopsis thaliana
Database: Gene Ontology annotations
Description: The conversion of the paired broken DNA and homologous duplex DNA into a four-stranded branched intermediate, known as a joint molecule, formed during meiotic recombination. These joint molecules contain Holliday junctions on either side of heteroduplex DNA.
Identifier: GO:0000709
Parent terms: is a meiotic cell cycle process; part of reciprocal meiotic recombination
Aspect: biological process
Evidence codes: IBA biological aspect of ancestor

Genes annotated directly (1):
- AHP2: involved in, IBA
